Organism: Mus musculus
Source: miEAA, GO Annotations indirect mature

microRNAs (176):
mmu-miR-1a-3p, mmu-miR-93-5p, mmu-miR-487b-3p, mmu-miR-1894-5p, mmu-miR-27a-3p, mmu-let-7b-5p, mmu-miR-706, mmu-miR-467b-5p, mmu-miR-146a-5p, mmu-miR-15a-5p, mmu-miR-223-3p, mmu-miR-142a-3p, mmu-miR-181a-5p, mmu-miR-295-3p, mmu-miR-1942, mmu-miR-674-5p, mmu-miR-298-5p, mmu-miR-181b-5p, mmu-miR-466i-5p, mmu-miR-450b-3p, mmu-miR-1946a, mmu-miR-376b-3p, mmu-miR-466f-3p, mmu-miR-3097-5p, mmu-miR-1192,
mmu-miR-759, mmu-miR-292a-5p, mmu-miR-155-5p, mmu-miR-692, mmu-miR-207, mmu-miR-125a-5p, mmu-miR-20a-5p, mmu-miR-669f-3p, mmu-miR-23a-3p, mmu-miR-124-3p, mmu-miR-98-5p, mmu-miR-1927, mmu-miR-466e-5p, mmu-miR-495-3p, mmu-miR-3110-5p, mmu-miR-511-3p, mmu-miR-668-3p, mmu-miR-546, mmu-miR-302a-3p, mmu-miR-106a-5p, mmu-miR-665-3p, mmu-miR-466o-3p, mmu-miR-106b-5p, mmu-miR-467f, mmu-miR-125b-5p,
mmu-miR-342-3p, mmu-miR-195a-5p, mmu-miR-466a-5p, mmu-miR-329-3p, mmu-miR-152-3p, mmu-miR-1b-5p, mmu-miR-669b-5p, mmu-miR-15b-5p, mmu-miR-122-5p, mmu-miR-135a-5p, mmu-miR-3473d, mmu-miR-1971, mmu-miR-3064-5p, mmu-miR-1981-5p, mmu-miR-23b-3p, mmu-miR-1933-3p, mmu-miR-182-5p, mmu-miR-871-5p, mmu-miR-5127, mmu-miR-302b-3p, mmu-miR-1187, mmu-miR-144-3p, mmu-miR-466d-5p, mmu-miR-669c-3p, mmu-miR-322-5p,
mmu-miR-3087-3p, mmu-miR-466l-5p, mmu-miR-290a-5p, mmu-miR-343, mmu-miR-1960, mmu-miR-362-3p, mmu-miR-1198-5p, mmu-miR-296-3p, mmu-miR-3065-5p, mmu-miR-216a-5p, mmu-miR-291a-3p, mmu-miR-29a-3p, mmu-miR-5125, mmu-miR-19b-3p, mmu-miR-410-5p, mmu-miR-7b-5p, mmu-miR-1195, mmu-miR-139-5p, mmu-miR-7a-5p, mmu-miR-26a-5p, mmu-let-7e-5p, mmu-miR-5120, mmu-miR-465a-5p, mmu-miR-297a-5p, mmu-miR-201-5p,
mmu-miR-149-5p, mmu-miR-1946b, mmu-miR-294-3p, mmu-miR-3964, mmu-miR-3473c, mmu-miR-24-3p, mmu-miR-465c-5p, mmu-miR-19a-3p, mmu-miR-338-5p, mmu-miR-466p-5p, mmu-miR-362-5p, mmu-miR-216b-5p, mmu-let-7i-5p, mmu-miR-150-5p, mmu-miR-3572-3p, mmu-miR-146a-3p, mmu-miR-7017-5p, mmu-miR-804, mmu-miR-9-5p, mmu-miR-497a-5p, mmu-miR-200b-3p, mmu-miR-1938, mmu-miR-31-5p, mmu-miR-5113, mmu-miR-105,
mmu-miR-5098, mmu-miR-5627-5p, mmu-miR-3060-3p, mmu-miR-3089-5p, mmu-miR-466m-3p, mmu-miR-712-5p, mmu-miR-466b-3p, mmu-miR-615-5p, mmu-miR-1199-5p, mmu-miR-129-2-3p, mmu-miR-466c-3p, mmu-miR-3058-5p, mmu-miR-16-5p, mmu-miR-5135, mmu-miR-148a-3p, mmu-miR-466i-3p, mmu-miR-466p-3p, mmu-miR-212-3p, mmu-miR-1896, mmu-miR-465b-5p, mmu-miR-129-5p, mmu-miR-425-5p, mmu-miR-1907, mmu-miR-3085-3p, mmu-miR-3082-5p,
mmu-miR-148b-3p, mmu-miR-503-5p, mmu-miR-466q, mmu-miR-3470b, mmu-miR-302d-3p, mmu-miR-17-5p, mmu-miR-5112, mmu-miR-3073a-5p, mmu-miR-877-5p, mmu-miR-3102-3p, mmu-miR-433-3p, mmu-miR-709, mmu-miR-5101, mmu-miR-34b-5p, mmu-miR-686, mmu-miR-582-5p, mmu-miR-541-5p, mmu-miR-489-3p, mmu-miR-129-1-3p, mmu-miR-466h-3p, mmu-miR-203-3p, mmu-miR-210-3p, mmu-miR-339-5p, mmu-miR-351-5p, mmu-miR-542-3p,
mmu-miR-466k

microRNA set: positive regulation of interleukin-6 production (GO:0032755)
